proteinopathies
Homo sapiens, Harmonizome dataset GeneRIF Biological Term Annotations

Set type: biological term
Association: gene-biological term associations from literature-supported statements describing functions of genes
Measurement: association by literature curation

Genes (7):
SNCA, FUS, LOC643387, TAF15, TARDBP, VCP, EWSR1
